ubiquitin conjugating enzyme activity (GO:0061631)
Caenorhabditis elegans, WormEnrichr library GO Molecular Function 2018

Set type: genes annotated to a Gene Ontology molecular function

Genes (25):
C28G1.10 etc-1 let-70 oxi-1 ubc-1 ubc-12 ubc-13 ubc-14 ubc-16 ubc-17 ubc-18 ubc-19 ubc-20 ubc-21 ubc-22 ubc-24 ubc-25 ubc-26 ubc-3 ubc-6 ubc-7 ubc-8 uev-1 uev-2 wwp-1
